Gene list: Hypomagnesemia primary
Species: Homo sapiens
Database: Enrichr library Rare Diseases GeneRIF ARCHS4 Predictions
Set type: genes associated with a disease
Resource: https://www.ncbi.nlm.nih.gov/gene/about-generif

Genes (200):
A1CF, ABCC8, AC016712.1, ACAA2, ADGRD2, ADGRF1, ALDH6A1, ANKRD34B, ANKS4B, ANXA13, ANXA4, AP006285.1, AP006285.2, APOL1, ARFGEF3, ARHGAP1, ARSL, ASPA, BCL10, BCL2L14, BCL2L15, BLOC1S3, C1orf210, C2CD4A, CARMIL1,
CCDC198, CCN6, CFAP221, CFTR, CHDH, CHGB, CHP1, CLDN7, CLTRN, COA3, CPE, CRYZ, CSNK1A1, CYB5A, CYP4V2, CYSTM1, DEFB1, DENND2C, DEPP1, DNAJC22, ELAPOR1, ELF3, ENPP5, EPCAM, EPHX2,
ERLN, ERO1B, EXPH5, FAM3B, FAM76A, FBXO17, FFAR4, FUT6, FXYD6-FXYD2, G6PC2, GCG, GCNT3, GCNT4, GLRA1, GOLT1A, GPRC5C, GSTO2, HADH, HCAR1, HEPACAM2, HNF4A, HOGA1, HOOK1, HSD17B2, INAVA,
INS, KCNH6, KCNK16, KCNK3, LCN2, LGSN, LIPH, LPIN3, MANSC1, MAP3K15, MARVELD2, MARVELD3, MIA2, MIER1, MLXIPL, MOGAT3, MRLN, MS4A10, MT1F, NAA20, NCMAP, NEUROD1, NKX2-2, NR1I3, OCLN,
OPRD1, OR7D2, PAPSS2, PATJ, PAX8, PBLD, PCSK2, PDE6A, PDE9A, PDZK1, PEMT, PFKFB2, PGPEP1, PHKG1, PKHD1, PLA2G4C, PNPO, PPP5D1P, PRB1, PRELID3B, PRKN, PRXL2C, PTEN, PTPN3, PTPRN,
PYY, QPCT, RAB33B, RAB3B, RASD1, RBP4, RFX6, RGL3, RGPD5, RHEX, RIN2, RNASEK, RNASEK-C17orf49, RNF128, RNF183, RP11-111M22.2, RP11-286N22.8, RP11-307A17.2, RP11-385J1.3, RP11-460G11.2, RP11-515E23.1, RP5-961K14.2, SACK1F, SAMD12, SAR1B,
SCG5, SCGB2A1, SCGN, SCIN, SEC14L6, SEC22B, SHISAL2B, SLC16A10, SLC16A12, SLC29A4, SLC30A8, SLC3A1, SLC41A2, SLC44A3-AS1, SMIM22, SMIM31, SPATA6L, SPCS1, SPRYD4, SSR4, STPG1, STRN3, SYAP1, SYNE4, SYNGR4,
TBC1D24, TCF23, THAP5, TM4SF4, TMC4, TMED4, TMED6, TMEM176B, TMEM213, TMEM236, TMEM37, TMEM59, TOR1AIP2, TPD52, TRAPPC2, TSPYL1, TTC22, TTC39A, TTR, UCN3, USH1C, USP29, ZNF483, ZNF674, ZNF835
